increased brain size
Mus musculus (genes given as human orthologs), Harmonizome dataset MPO Gene-Phenotype Associations

larger than the normal physical proportions of the brain (Mammalian Phenotype Ontology, MP_0005238)

Link: http://www.informatics.jax.org/searches/Phat.cgi?id=MP:0005238
Set type: phenotype
Association: gene-phenotype associations from phenotyping studies of knockout mice
Measurement: association by various assays depending on phenotype

Genes (43):
SMARCA1, KDM2B, AKT3, SIX3, PYGO2, SIRT1, CUX2, SLC12A6, DDIT3, PTEN, IGF2R, APAF1, WWOX, PURA, GHR, PAPPA2, ADIPOR2, CASP9, SPEF2, IFT88, TMEM67, SELENBP1, MBD5, CYP11B2, NBEA,
GPR85, OPHN1, TP53, PAK1IP1, CTNNB1, PHF2, NFIX, KCNA1, CD81, CYCS, CDKN1B, PCMT1, KLF3, MARK2, MECP2, CDKN1A, DLG5, SLC6A4
